Zfp456 (zinc finger protein 456)
Mus musculus, DoRothEA, low-confidence levels D and E

Confidence scale: A (highest, curated) to E (lowest, predicted from motifs or co-expression)

Confidence E, positive mode of regulation (142):
- Vps52 (VPS52 GARP complex subunit)
- Zfp59 (zinc finger protein 59)
- Ift70b (intraflagellar transport 70B)
- Atf7ip (activating transcription factor 7 interacting protein)
- Rsph3a (radial spoke 3A homolog (Chlamydomonas))
- Slx4ip (SLX4 interacting protein)
- Trmt1l (tRNA methyltransferase 1 like)
- Dbt (dihydrolipoamide branched chain transacylase E2)
- Carf (calcium response factor)
- Napepld (N-acyl phosphatidylethanolamine phospholipase D)
- Pter (phosphotriesterase related)
- Zmym4 (zinc finger, MYM-type 4)
- Gopc (golgi associated PDZ and coiled-coil motif containing)
- Cbr4 (carbonyl reductase 4)
- Zfp738 (zinc finger protein 738)
- Slc24a1 (solute carrier family 24 (sodium/potassium/calcium exchanger), member 1)
- Zfp457 (zinc finger protein 457)
- Ift70a2 (intraflagellar transport 70A2)
- Ptcd2 (pentatricopeptide repeat domain 2)
- Mettl15 (methyltransferase like 15)
- Wdr5b (WD repeat domain 5B)
- Ift70a1 (intraflagellar transport 70A1)
- Cetn3 (centrin 3)
- Krcc1 (lysine-rich coiled-coil 1)
- Zfp607b (zinc finger protein 607B)
- Pla2g12a (phospholipase A2, group XIIA)
- Lyrm7 (LYR motif containing 7)
- Nubpl (nucleotide binding protein-like)
- Pigv (phosphatidylinositol glycan anchor biosynthesis, class V)
- C2cd5 (C2 calcium-dependent domain containing 5)
- Sall2 (spalt like transcription factor 2)
- Erlin2 (ER lipid raft associated 2)
- Kbtbd7 (kelch repeat and BTB (POZ) domain containing 7)
- Mblac2 (metallo-beta-lactamase domain containing 2)
- Triqk (triple QxxK/R motif containing)
- Skida1 (SKI/DACH domain containing 1)
- Togaram1 (TOG array regulator of axonemal microtubules 1)
- Zmynd12 (zinc finger, MYND domain containing 12)
- Rpap2 (RNA polymerase II associated protein 2)
- Rmi1 (RecQ mediated genome instability 1)
- Vps50 (VPS50 EARP/GARPII complex subunit)
- Zmym1 (zinc finger, MYM domain containing 1)
- Igf1r (insulin-like growth factor I receptor)
- L2hgdh (L-2-hydroxyglutarate dehydrogenase)
- Dhfr (dihydrofolate reductase)
- Rsph3b (radial spoke 3B homolog (Chlamydomonas))
- Isca2 (iron-sulfur cluster assembly 2)
- Zfp623 (zinc finger protein 623)
- Abhd10 (abhydrolase domain containing 10)
- Rnf180 (ring finger protein 180)
- Ermardl2 (ER membrane associated RNA degradation like 2)
- Efcab11 (EF-hand calcium binding domain 11)
- Zbtb14 (zinc finger and BTB domain containing 14)
- Pex12 (peroxisomal biogenesis factor 12)
- Osgepl1 (O-sialoglycoprotein endopeptidase-like 1)
- Krit1 (KRIT1, ankyrin repeat containing)
- Zfp420 (zinc finger protein 420)
- Mrps14 (mitochondrial ribosomal protein S14)
- Thnsl1 (threonine synthase-like 1 (bacterial))
- Kdm4a (lysine (K)-specific demethylase 4A)
- Impact (impact, RWD domain protein)
- Lancl1 (LanC (bacterial lantibiotic synthetase component C)-like 1)
- Crot (carnitine O-octanoyltransferase)
- Zfp953 (zinc finger protein 953)
- Akap3 (A kinase anchor protein 3)
- Lhx4 (LIM homeobox protein 4)
- Map10 (microtubule-associated protein 10)
- Asf1a (anti-silencing function 1A histone chaperone)
- Rnf170 (ring finger protein 170)
- Nudt6 (nudix hydrolase 6)
- Bkgd (beta-keto-L-gulonate decarboxylase)
- Lias (lipoic acid synthetase)
- Ptgr3 (prostaglandin reductase 3)
- Slc35e3 (solute carrier family 35, member E3)
- Usp51 (ubiquitin specific protease 51)
- Irak1bp1 (interleukin-1 receptor-associated kinase 1 binding protein 1)
- Sirt5 (sirtuin 5)
- Orc4 (origin recognition complex, subunit 4)
- Ntpcr (nucleoside-triphosphatase, cancer-related)
- Tnrc6b (trinucleotide repeat containing 6b)
- Haus3 (HAUS augmin-like complex, subunit 3)
- Casp8ap2 (caspase 8 associated protein 2)
- Dpy19l4 (dpy-19 like 4)
- Fam47e (family with sequence similarity 47, member E)
- Zfp626 (zinc finger protein 626)
- Zfp78 (zinc finger protein 78)
- Ipp (IAP promoted placental gene)
- Dusp19 (dual specificity phosphatase 19)
- Zfp974 (zinc finger protein 974)
- Dema1 (DPM1 ER membrane anchor 1)
- Zfp606 (zinc finger protein 606)
- Synj2bp (synaptojanin 2 binding protein)
- Ermard (ER membrane associated RNA degradation)
- Hfe (homeostatic iron regulator)
- Arv1 (ARV1 homolog, fatty acid homeostasis modulator)
- Zfp62 (zinc finger protein 62)
- Setdb2 (SET domain, bifurcated 2)
- Senp8 (SUMO peptidase family member, NEDD8 specific)
- Yipf4 (Yip1 domain family, member 4)
- Smc2 (structural maintenance of chromosomes 2)
- Mppe1 (metallophosphoesterase 1)
- Primpol (primase and polymerase (DNA-directed))
- Smarca2 (SWI/SNF related BAF chromatin remodeling complex subunit ATPase 2)
- Tfcp2 (transcription factor CP2)
- Pxmp4 (peroxisomal membrane protein 4)
- Zfp14 (zinc finger protein 14)
- Nudt13 (nudix hydrolase 13)
- Slc12a6 (solute carrier family 12, member 6)
- Hdhd2 (haloacid dehalogenase-like hydrolase domain containing 2)
- Usf3 (upstream transcription factor family member 3)
- Zfp607a (zinc finger protein 607A)
- Nicn1 (nicolin 1)
- Wdr31 (WD repeat domain 31)
- Msh2 (mutS homolog 2)
- Ehhadh (enoyl-Coenzyme A, hydratase/3-hydroxyacyl Coenzyme A dehydrogenase)
- Brox (BRO1 domain and CAAX motif containing)
- Eri2 (exoribonuclease 2)
- Kbtbd6 (kelch repeat and BTB (POZ) domain containing 6)
- Scrn3 (secernin 3)
- Pcbd2 (pterin 4 alpha carbinolamine dehydratase/dimerization cofactor of hepatocyte nuclear factor 1 alpha (TCF1) 2)
- Cep192 (centrosomal protein 192)
- Mtnap1 (mitochondrial nucleoid associated protein 1)
- Tmem144 (transmembrane protein 144)
- Bbs10 (Bardet-Biedl syndrome 10)
- Spg11 (SPG11, spatacsin vesicle trafficking associated)
- Zfp30 (zinc finger protein 30)
- Zfp60 (zinc finger protein 60)
- Etfbkmt (electron transfer flavoprotein beta subunit lysine methyltransferase)
- 5730455P16Rik (RIKEN cDNA 5730455P16 gene)
- Mtres1 (mitochondrial transcription rescue factor 1)
- Zfp850 (zinc finger protein 850)
- Nvl (nuclear VCP-like)
- Zfp595 (zinc finger protein 595)
- Tceanc2 (transcription elongation factor A (SII) N-terminal and central domain containing 2)
- Dus4l (dihydrouridine synthase 4 like)
- Dis3l (DIS3 like exosome 3'-5' exoribonuclease)
- Mapkapk2 (MAP kinase-activated protein kinase 2)
- Tmem232 (transmembrane protein 232)
- Aasdh (aminoadipate-semialdehyde dehydrogenase)
- Efcab7 (EF-hand calcium binding domain 7)
- Nudt12 (nudix hydrolase 12)
- Cxxc4 (CXXC finger 4)
